GTEx Ovary 20-29 vs 30-39
Homo sapiens, Enrichr library GTEx Aging Signatures 2021

Set type: genes differentially expressed between older and younger samples
Resource: https://gtexportal.org/

Up-regulated or higher (250):
ABCB5, ABRA, ADAMTS19, ADAMTS19-AS1, ADGRF5P1, ADGRG4, ADGRL3, ADORA3, ADRB2, AGTR2, AHNAK2, AIF1, ALOX15B, ALX1, AMER2, ANKRD20A2P, ANTXRL, APOBEC3B, BCHE, BMP7, BRD9P2, BRINP2, BRS3, BTBD9-AS1, C12orf75,
C16orf89, C1QB, C1QC, C4A, C5AR2, CARNS1, CASQ2, CATSPER1, CAV3, CCL11, CCL13, CCL19, CCL23, CCL8, CCN3, CCR1, CCR5, CD163, CD3G, CD40LG, CD8B, CEACAM3, CES1, CES1P1, CHI3L2,
CLEC12A, CLEC4E, CLEC5A, CMKLR1, CNR1, CRTAM, CTAGE4, CXCL1, CXCL10, CXCL2, CXCL8, CYP1A1, CYP1B1, CYP3A43, CYP4B1, CYP4F11, CYP4Z1, DCSTAMP, DDX59-AS1, DMP1, DNAJC5G, DPT, ERMN, F13A1, FAM133A,
FAM225B, FAM90A24, FCGBP, FCGR2B, FCGR3A, FGF20, FHL5, FOXD3, GATA5, GDF6, GDI2P2, GGTLC4P, GOLGA8F, GOT2P3, GPR142, GPR171, GPR26, GSTM1, GZMH, GZMK, HLA-DQA1, HLA-DQA2, HLA-DRB5, HLX-AS1, HMSD,
HOGA1, HRCT1, HS3ST2, HTR2A, ICOS, ICOSLG, IDO1, IGSF9B, IL27, IL7R, INHBA-AS1, INMT, INSYN2B, IP6K3, ITK, KCNIP1-OT1, KCNMB1, KCNQ5, KLF17, KLHL30, KREMEN2, KRT35, KRT7-AS, KY, LAX1,
LGR6, LIF-AS2, LINC00880, LINC00964, LINC00996, LINC01016, LINC01088, LINC01198, LINC01291, LINC01352, LINC01504, LINC01589, LINC01736, LINC01985, LINC02060, LINC02388, LMO3, LOC100130587, LOC100422287, LOC101927727, LOC101927914, LOC101929268, LOC101929823, LOC102724050, LOC105370024,
LOC105378231, LOC107986412, LOC284241, LOC340512, LOC401463, LOC731157, MAP2K4P1, MAPRE3-AS1, MARCHF4, MARCO, MEOX1, MFAP5, MINAR2, MRGPRD, MS4A15, MS4A4A, MS4A6A, MS4A6E, MTCO1P53, MTHFD2P1, MUC7, MYCBP2-AS2, MYO3A, MYO5BP2, NAA11,
NAIPP3, NPFFR1, NPY1R, NTS, OR2A42, OR4A40P, PAPPA2, PDYN-AS1, PKHD1L1, PLA1A, PLA2G2D, PRODH, PRUNE2, PTPRO, PTPRQ, RASSF10, REN, RGS1, RIMS2, RN7SL834P, RPL11P2, RPL13AP18, RPL13P2, RPL18P8, RPL21P97,
RPL27P6, RPL32P1, RPL34P22, RPL34P31, RPL3P1, RPL7AP44, RPL7AP47, RPL8P3, RPL9P27, RPSAP45, RSPO1, RSPO3, RXFP2, SEL1L2, SEPTIN7P3, SERTM2, SFRP2, SGCG, SHISA3, SHISAL1, SIX2, SLAMF1, SLC7A4, SLC8A3, SLCO2A1,
SLITRK3, SORBS1, SPATA18, SPINK13, SPTSSB, STAP1, STEAP4, STX18P1, SUSD2, TAS2R46, TBX18-AS1, TFEC, TLL1, TLR7, TMIGD3, TNFRSF13B, TNFSF8, TRDN, TREM2, TSPAN14-AS1, TXNDC2, USP17L2, VSIG4, WIF1, WSCD2

Down-regulated or lower (250):
SOHLH2, MTDHP3, COX8C, CNTNAP4, LINC00221, CALML3, TUBB8B, PRSS12, CEACAM7, KRT32, CALML5, APOH, LINC01511, CRP, NR2E1, MDGA2, SLC25A31, LRRC38, FGG, AADAC, KPNA7, LINC01582, GJB6, LAD1, ACTL7B,
NEUROG1, HHLA2, REG3G, SHCBP1L, CHRNB4, BARX2, DSCAM, ZNF603P, ZP2, MPC1L, OPRK1, LOC157273, NLRP13, NLRP5, TMEM179, ELOVL2-AS1, NLRP4, KLK8, MIR4527HG, TBX5, PIWIL3, PGC, EPPIN, SHISAL2B, UMODL1,
CR2, PCDH11Y, LINC02072, AACSP1, GAD2, C10orf90, FEZF2, FOXQ1, AHSG, SNTG1, NXF4, GSTA2, LCN2, GPR32, FUT3, LINC02303, TBC1D3F, SULT2A1, FAM9C, DMBT1, GOLGA8J, GKN2, CPA1, MYBPC2, TMEM132D,
TCL1A, LOC105369203, MAGEB2, PIGR, CTRB1, MAEL, SPDYC, EDN3, KRT14, ZAR1, RALYL, CRABP1, GP2, MOGAT2, FSD1, CELA3A, KLK6, ESRP1, CCDC60, LINC01483, LHX8, LGALS7B, LY86-AS1, CBLIF, CNBD1,
SPHKAP, SAA2, ZBBX, SCEL, SCAT1, PRL, TNFSF18, C1orf141, FIGLA, EFNA2, UNC93A, TRPM5, ZP4, FAM167A-AS1, DPPA3, LOC340268, ISM2, IVL, CPB2, CDX2, PAFAH1B2P2, MBL2, NELL1, CACNG7, FADS6,
CLEC4C, NLRP7, LIPF, PLPPR1, SALL3, TBPL2, OLFM4, LOC101927845, TUBA4B, BARHL2, IGF2BP1, PSAPL1, EIF4E1B, SLC17A8, DPPA5, GLIS3-AS1, OR52M1, GKN1, PHGR1, INSM1, FOXR1, IGLON5, VDAC1P13, REC114, MAP3K15,
CPB1, AGR2, CELA3B, FUT5, SBSN, CAPN13, TTC6, LINC01812, MUC2, DAZL, PRSS2, IRX4, HTR5A, PF4, CYP17A1, SLC15A1, KRT6B, SERPINB13, SYT14, COL6A5, TFF1, INSL3, PNLIP, CLCA4, PRRT1B,
ANKS4B, LINC02901, SYT6, F2, PNLDC1, FGA, LINC01019, TCL1B, KRT18P22, PRND, TMEM213, OOSP2, CLDN3, NOBOX, ALPG, ZG16, APOC4, TMPRSS2, CDH12, NXPH1, MAGEC1, KRT4, PROM1, PRSS1, PRMT8,
TLE7, TDRD5, EYA1, LUZP2, VRTN, CTRB2, SPAG6, DAPL1, REG3A, JPH3, TUBB7P, TOPAZ1, LINC00698, CTNNA2, LYPD1, CHRNA6, TFF2, ZAR1L, ORM1, TUBB8, PKHD1, ST8SIA2, RBM46, LOC105374338, MAGEB16,
LAMB4, GS1-24F4.2, ACTL8, GABRP, GSTA3, TRIM60, CPA2, POU4F1, GSTA1, SH3GL3, LOC284933, CCL25, KIF25, DDX4, CLPS, KHDC3L, RIT2, PADI6, H1-8, PNLIPRP1, SLC6A20, GTSF1L, CEACAM5, PLPPR3, LINC00261
